TG(18:1(11Z)/18:4(6Z,9Z,12Z,15Z)/20:3(5Z,8Z,11Z))
Homo sapiens, Harmonizome dataset HMDB Metabolites of Enzymes

Link: http://www.hmdb.ca/metabolites/HMDB49579
Set type: metabolite
Association: protein-metabolite associations by manual literature curation
Measurement: association by literature curation

Genes (34):
APOA1, APOA4, APOA5, APOB, APOC3, APOE, CD36, CEL, CES1, CETP, CPT1A, CPT1B, CPT2, DGAT1, DGAT2, LIPA, LIPC, LIPE, LIPF, LIPG, LPL, MGLL, MOGAT1, MOGAT2, MOGAT3,
MTTP, P4HB, PLB1, PNLIP, PNLIPRP1, PNLIPRP2, PNPLA3, PNPLA4, SLC27A1
